Organism: Homo sapiens
Source: Rat Genome Database disease ontology annotations
Evidence codes: IAGP association of genotype and phenotype; ISS sequence or structural similarity

Genes annotated directly (3):
- FGF10 (fibroblast growth factor 10): IAGP from ClinVar PMID:25741868; ISS from MouseDO
- FGFR2 (fibroblast growth factor receptor 2): IAGP from ClinVar; IAGP from OMIM; IAGP from ClinVar PMID:10067911; 7 more
- FGFR3 (fibroblast growth factor receptor 3): IAGP from ClinVar PMID:10; IAGP from ClinVar PMID:10053006; IAGP from ClinVar PMID:10607835; 4 more

Disease: lacrimoauriculodentodigital syndrome 1
A syndrome that has material basis in heterozygous mutation in the tyrosine kinase domain of the FGFR2 gene on chromosome 10q26 and that is characterized by autosomal dominant inheritance of abnormalities affecting the lacrimal and salivary glands and ducts, ears, teeth and fingers and toes.
Identifier: DOID:0050331
Synonyms: Lacrimo-auriculo-dento-digital syndrome 1; LADD1; LADD Syndrome 1
Parent terms: is a autosomal dominant disease; is a LADD syndrome
